negative regulation of adiponectin secretion
Homo sapiens, Gene Ontology annotations

Any process that stops, prevents, or reduces the frequency, rate or extent of the regulated release of adiponectin from a cell.

Identifier: GO:0070164
Synonyms: down regulation of adiponectin secretion; down-regulation of adiponectin secretion; downregulation of adiponectin secretion
Parent terms: is a negative regulation of hormone secretion; is a negative regulation of protein secretion; is a negative regulation of multicellular organismal process; is a regulation of adiponectin secretion
Regulates: negatively regulates adiponectin secretion
Aspect: biological process
Evidence codes: IDA direct assay; IEA electronic annotation; ISS sequence or structural similarity

Genes annotated directly (4):
- RAB11FIP5 (RAB11 family interacting protein 5): involved in, IDA PMID:24040321; IEA
- IL1B (interleukin 1 beta): involved in, IEA; ISS PMID:16865359
- RAB11FIP3 (RAB11 family interacting protein 3): involved in, IDA PMID:24040321
- RAB11FIP1 (RAB11 family interacting protein 1): involved in, IDA PMID:24040321; IEA
